# FOXE1 (forkhead box E1)

Organism: Homo sapiens
Source: ChEA3 tissue library, innate immunity
Content: genes co-expressed with the factor in samples of this tissue

Co-expressed genes (300):
BMP8B CAP1 OTX1 AGT PKDCC ZNF280A XAGE1A PINLYP TMTC1 NFYC SMAP2 DYNLT5 XAGE1B ROBO4 RP11-726G23.10 NKX6-1 NKX2-4 DCAF12L1 COL9A2 CTD-2620I22.2 MAGEB2 ZMPSTE24 INAVA CCL21 PPT1
ADAMTS15 SPNS2 C3orf80 SP9 RP11-550F7.1 FOXL2 PRR32 TRPM8 ZFP69B NRGN CYP19A1 APOC2 ADAMTS8 WIPF3 TBX18 ZFP69 NOMO1 VSIG2 DMRT2 BARX1 P3H1 SPA17 SQLE PCDHGA11 SPATA31F3
YBX1 HMGA1P1 TDO2 CSPG4P13 PPP1R2P4 NT5C1A EXO5 RFX8 RLF SLC22A31 PTGS1 CARS1P2 FOXJ3 YBX1P1 HMGA1 SHOX2 NBPF4 ULBP2 RP11-685B14.3 PPFIBP1 ALX4 GLUD2 AR NTSR1 PRR16
UCN2 RAB11FIP5 MTSS1 BHLHE22 SHANK1 TWIST1 KLHL38 CPNE2 KDM4A ZNF684 VAV3 KNOP1P1 PABPC4 SATB2 DMRT3 GGTLC4P ADCY8 PCM1 ERMAP MLNR CITED4 RP11-201K10.3 PPCS PCDHB6 SPATA31F2P
TRIT1 ISM1 AC255361.1 SZT2 MAP3K7CL ZNF117 KCNQ4 FAM91A3P ENTR1P2 ABCC6 DUSP7 CSPG4 LRRC3B CMYA5 B4GALT3 DUSP9 DPEP1 FOXD1 RGS13 ERLIN2 LANCL3 PCDHB8 DLX4 PEX5L RP5-1052I5.2
SLC20A1 RP11-403I13.9 PCDH20 TTC29 HMGN2P6 ALKAL1 MSL3B KCNIP2 PPIE OXCT2 CTPS1 SPRY2 RPS6KA2 NOS2 RIMS3 KRT18P32 SLC20A2 EI24 RP11-889L3.4 MEIOB SYNJ2 NKX3-2 RP11-488L18.4 HDAC9 HSPB7
GABRR2 MYEOV PRAME GIPC3 NANOGP3 RP11-353N4.5 TUT7 ITGA5 WDR26 RTL3 RP11-388K12.3 GPC3 TSPYL5 AMY1C XRCC1 HSPE1P3 SLC39A14 SLC45A3 MID1IP1 KIF17 MYO1E SPATA9 APBB1IP FBXO28 NKAIN1P1
HSPB3 C5AR2 TBL2 ATP8B2 KRT17P3 TRPC5OS COX6A1P2 PCSK6 NOMO2 CDK6 NOMO3 CCDC144NL ERMP1 RP11-3J10.7 RP11-85D18.1 NBPF6 LIMS1 IGFBP3 BX842568.2 TMT1B RADX LOXL4 STK10 DOCK10 HDGF
TMEM184C IPCEF1 FAM86B3P LASP1 DRD5P2 SLC22A16 SASH1 FAM216B SLC25A24P2 MCFD2 HMGN2P3 TNNI3K HEYL RP11-96J19.4 SRF CD109 VASP TBX15 CDC42SE1 RARG NT5E EPRS1 RECK PDE1B RPL13AP5
CBS MFSD2A PHLDA1 ATP6V1B1 ULBP3 HYDIN2 USP2 TMPRSS11F ARHGAP30 NBPF22P S100A16 SLITRK4 ITGB7 RNASEH1P1 GRAMD4P5 RP11-488L18.6 SACK1H RPL12P38 DUSP6 CARNS1 A2M RP11-529P9.1 HECA ZNF281 ZNF736P10Y
ABHD17AP5 MMP14 CDK20 RP11-244F12.1 HYOU1 SCMH1 CDK19 TMEM61 SDC2 C6orf120 RP11-347H15.1 TMEM215 ADAM17 FBXO32 SHC1 RPS3AP24 MFSD2B COL4A4 MARVELD1 DDIT4L FIBCD1 HS2ST1 SLC4A7 ADPRHL1 DOCK8
ZNF697 XK APOC4-APOC2 CAP1P2 WWC2 ATF6B PTGES3L-AARSD1 DMRTA2 PENK DUSP14 RASGRF1 CES2 MTHFD1L TACC2 TAF5L PFKFB4 SH3RF1 RELL2 CHSY1 FANCE MBP UBE2Q1 KRT12 PRDX6 PRRC2A
